Organism: Homo sapiens
Source: Harmonizome dataset GeneRIF Biological Term Annotations
Set type: biological term
Association: gene-biological term associations from literature-supported statements describing functions of genes
Measurement: association by literature curation

Genes (42):
AVPR1B, MAOB, DRD2, MMP2, MAOA, FOXP3, HTR1B, SKP2, APOE, HTR2A, BDNF, BRCA1, OXT, PTEN, NPY, AURKA, VTRNA2-1, COMT, APOA1, NBN, CRP, AVPR1A, TPH1, ETV4, TAC1,
OXTR, RYR1, TPH2, SLC6A4, MECP2, PLEC, HTR1A, REST, AR, CYGB, HOXA9, BIRC7, SLC6A3, MMP9, DRD4, LIN28A, WFS1

Set: aggression
A behavioral interaction between organisms in which one organism has the intention of inflicting physical damage on another individual. (Gene Ontology, GO_0002118)
